# HCC2218

Organism: Homo sapiens
Source: Harmonizome dataset COSMIC Cell Line Gene Mutation Profiles
Set type: cell line
Association: gene-cell line associations by mutation of gene in cell line
Measurement: gene mutation by data aggregation

disease: primary ductal carcinoma (Cell Line Ontology, CLO_0003652)

Genes (363):
PCDHA8, BRAF, TIFAB, TESMIN, SVIL, NR1H3, ZNF845, EREG, MFAP5, GPR34, MAN2A2, NDUFA2, POU2F1, BTNL8, CLIP1, DOCK11, PPFIBP2, CENPE, HOXB1, DENND4B, VIRMA, NUP133, ABI2, CCR2, DDO,
LRRFIP1, TDRD6, PIGS, ATXN2, MSH2, TRAPPC8, TEKT1, POLR2B, NUP85, APPBP2, COG3, UBE2O, TTLL6, CDC27, HELQ, PTPN23, XKR8, SEPTIN4, RALGAPA1, CD247, GET1, ZNF652, DNM1L, BLTP1, ASCL3,
TMEM132D, ANKRD28, FAM110B, MOSPD1, COL14A1, TMEM86A, MICALL1, KCNIP3, EHMT1, DNAAF5, ATP1A2, ZFC3H1, BCL11A, KLC1, ITPKB, POM121L4P, FOXQ1, FAM149A, AMDHD2, PHF20L1, RPS6KA4, SLC26A7, PKN1, DSCAML1, PTGES3,
COL12A1, SYNE1, ZDBF2, SPATA18, MAZ, KPNA5, ZNF100, CTNND1, FAM171A1, NWD1, TIMELESS, SLC22A2, ZNF546, TRIM29, IFNGR2, GDF6, SBNO1, PRP4K, PSD, NLRP8, NR2F2, CIC, PPM1E, TTN, SEC31A,
C1QBP, MS4A3, TMEM91, PCDHGA3, SDF2, TFAP2D, LRRC53, P3H2, PLAG1, TRAPPC12, ADGRG6, MYH14, WDR90, IRS4, NFKB1, EPC2, SNAI1, CCDC97, ABCA5, MAGEB16, LRP2, ALS2CL, MCMDC2, PRL, NYNRIN,
DYNC2I2, ZFPM1, CSNK1D, XDH, CIT, SLC8A1, TUBGCP6, TCERG1L, ZBTB7A, ASGR1, SNX25, SMARCAL1, TNFRSF1B, CEP192, SCNN1B, TNRC6C, CDH10, COL25A1, ATP10B, NPBWR1, TFE3, RBM12B, SMARCA2, TAF1B, TRIML1,
KDM5A, OTOP3, ARFGEF2, ETFDH, MET, GTF2A1, CPSF3, MYO16, CTNNA2, EOMES, SYNE2, CA14, PLXNA2, TPK1, TEK, UVRAG, EIF4B, USP53, TG, CDC20, ARAP3, RETREG1, ADAT3, MSI2, CARMIL2,
PTPN22, TMEM8B, USP24, UNC45B, ACADM, PTPRN2, KCND1, APC2, SHTN1, ENTREP3, LOC646870, TAX1BP1, CDKL2, CEP89, KCNA4, PABPC1L, MSH5, ADNP2, APPL1, WHRN, AMOT, RAD51D, ZNF644, EPHA10, MRE11,
XBP1, GRIA2, PHF6, HPS1, N4BP2, ZNF670, TMC4, RPS6KC1, DYSF, CDH7, SNX32, HOXA3, IL1RAPL2, WDR53, HIVEP1, WNT7A, ALMS1, DNAH3, PAK1IP1, TBC1D19, ZMIZ1, GPR142, ASB11, UNC119, HSPA1B,
LRRC59, ATP8B2, CYP3A4, ADGRE5, SETX, NAV3, SIPA1L1, GTF3C1, FADS6, PKDCC, FFAR3, FMN2, CD300A, TREML4, PTPDC1, WDFY4, LRP2BP, ERCC6, CLTC, CCDC88B, NLRP7, ZNF362, ZNF646, ZNF695, BCCIP,
NRP1, PDE4D, OR56A1, EVI2A, RABGAP1, FAM47B, SRCAP, ZNF785, PITPNC1, SOHLH1, WNT9B, OR5H2, C3, DLX4, GRAMD1B, ANKHD1-EIF4EBP3, PIGA, FLG2, MYLK4, NSUN4, ZC2HC1C, PDE1C, C2CD5, RIF1, HECW1,
ANXA1, PDHA1, ZC4H2, KIF6, NFYC, ZNF461, MAPK12, CACNA1G, DOCK6, PACC1, LHX4, SKA2, NFATC4, WDR88, PRPF39, PAN2, ZBTB12, PCDHGA6, KDM3A, CCDC18, L2HGDH, CDON, RASGRF2, OR1J2, DVL3,
PDLIM7, LRRC8C, ACCS, GPC2, TTBK1, PSG5, COL11A1, BIRC6, DDX59, POLR3A, PLCG1, RBMXL3, BMP1, DRD2, VIPR2, CEP85L, PRKCB, CDK12, USP31, ABCA2, ALB, ABCB6, UBN1, TGS1, SETD2,
TMEM41B, ATP8B4, HUWE1, CLCN3, EPHB2, SSNA1, NIP7, KIR2DS4, DLL3, ANKRD29, TTPAL, BCORL1, CD74, OR52A1, HRH4, PIK3R2, HHIPL2, ARHGAP11A, NLRP14, SNAP23, RBM17, OR13J1, APAF1, ZFP30, ZNF10,
COL19A1, TRAPPC10, CYP4F2, ANKHD1, TRAK2, RPGRIP1, CARD14, SEC16A, ZFAT, PCDH8, ANKRD30A, ZRSR2P1, PTHLH
